Gene list: ADFR(WBbt:0003999)
Species: Caenorhabditis elegans
Database: WormEnrichr library Anatomic Associations WormBase 2018
Set type: genes associated with an anatomical structure

Genes (72):
aho-3, bas-1, C33A12.4, cank-26, cat-1, cat-4, ceh-19, che-7, cho-1, csk-1, daf-2, daf-25, die-1, dkf-1, dop-6, dyf-11, dyf-3, dylt-1, egl-30, egl-43, elpc-1, elpc-3, flp-21, glb-5, gpa-10,
gpa-13, ins-1, ins-7, inx-19, K07C11.10, kvs-1, lin-11, lite-1, lst-1, mab-3, mapk-15, mgl-3, mod-5, mps-1, mps-2, mps-3, ncs-1, nhr-36, nhr-67, nlp-3, nlp-7, nphp-1, nphp-4, npr-2, npr-5,
ntr-1, ntr-2, ocr-2, odr-3, odr-4, odr-8, osm-3, osm-9, pnc-1, qdpr-1, R102.2, snf-5, src-1, srh-142, syg-1, tax-6, tba-9, tmc-1, tph-1, ttx-7, unc-17, Y55D5A.1
